# dysspondyloenchondromatosis

Organism: Homo sapiens
Source: GenCC gene-disease validity submissions

Genes (1):
- COL2A1 (collagen type II alpha 1 chain): supportive (autosomal dominant, Orphanet) PMID:22570642 PMID:26250472

Identifier: MONDO:0019412
